Organism: Homo sapiens
Source: DISEASES (Jensen lab), knowledge channel; confidence from 1 to 5

Genes annotated directly (2):
- DYSF (dysferlin): confidence 5, MedlinePlus
- ANO5 (anoctamin 5): confidence 5, MedlinePlus

Term: Miyoshi muscular dystrophy
A distal myopathy that is characterized by autosomal recessive inheritance of distal muscle weakness in the upper and lower limbs that spares the intrinsic muscles of the hands and has onset in young adulthood.
Identifier: DOID:0070198
Synonyms: distal muscular dystrophy, late onset, autosomal recessive; Miyoshi distal myopathy; Miyoshi myopathy
Parent terms: is a distal myopathy; is a muscular atrophy
